Organism: Homo sapiens
Source: KEA3, BioGRID 2021 library
Content: binding partners from BioGRID

Interacting proteins (6):
CUL4B, HNRNPH1, MYC, REV3L, VRK3, ZBTB16

Kinase: LMTK3 (lemur tail kinase 3)
